Pathway: Interactions between CFTR and other ion channels
Species: Rattus norvegicus
Database: Wikipathways, Enrichment Map gene sets
Identifier: WP1485

Genes (4):
- Cftr (CF transmembrane conductance regulator)
- Scnn1b (sodium channel epithelial 1 subunit beta)
- Nherf1 (NHERF family PDZ scaffold protein 1)
- Scnn1g (sodium channel epithelial 1 subunit gamma)
